# natural killer cell mediated cytotoxicity

Organism: Homo sapiens
Source: miEAA, miRPathDB GO Biological process mature

microRNAs (1):
hsa-miR-126-3p
